microRNA set: positive regulation of mitochondrial translation (GO:0070131)
Species: Homo sapiens
Database: miEAA, GO Annotations indirect mature

microRNAs (329):
hsa-miR-5189-3p, hsa-miR-455-3p, hsa-miR-6782-3p, hsa-miR-548j-5p, hsa-miR-186-5p, hsa-miR-3915, hsa-miR-548as-5p, hsa-miR-4663, hsa-miR-5007-3p, hsa-miR-5589-5p, hsa-miR-6086, hsa-miR-520b-3p, hsa-miR-30b-3p, hsa-miR-148b-3p, hsa-miR-27b-3p, hsa-miR-891a-3p, hsa-miR-378a-5p, hsa-miR-6728-3p, hsa-miR-342-3p, hsa-miR-193a-5p, hsa-miR-6832-5p, hsa-miR-6892-3p, hsa-miR-1182, hsa-miR-216b-5p, hsa-miR-361-5p,
hsa-miR-105-5p, hsa-miR-5007-5p, hsa-miR-6499-3p, hsa-miR-6741-5p, hsa-miR-6879-3p, hsa-miR-193a-3p, hsa-miR-30a-3p, hsa-miR-4735-5p, hsa-miR-3665, hsa-miR-6884-5p, hsa-miR-218-5p, hsa-miR-25-5p, hsa-miR-377-5p, hsa-miR-4797-5p, hsa-miR-4469, hsa-miR-3679-3p, hsa-miR-4781-3p, hsa-miR-188-3p, hsa-miR-26a-5p, hsa-miR-7113-3p, hsa-miR-206, hsa-miR-645, hsa-miR-1304-5p, hsa-miR-4684-5p, hsa-miR-548ae-5p,
hsa-miR-4648, hsa-miR-520c-3p, hsa-miR-19b-2-5p, hsa-miR-3688-5p, hsa-miR-29b-2-5p, hsa-miR-1273h-5p, hsa-miR-4668-5p, hsa-miR-503-5p, hsa-miR-548c-5p, hsa-miR-4731-5p, hsa-miR-6867-3p, hsa-miR-149-5p, hsa-miR-1825, hsa-miR-6746-3p, hsa-miR-3151-3p, hsa-miR-200c-3p, hsa-miR-429, hsa-miR-6853-3p, hsa-miR-3606-5p, hsa-miR-519d-3p, hsa-miR-148a-3p, hsa-miR-6716-5p, hsa-miR-939-3p, hsa-miR-616-5p, hsa-miR-4292,
hsa-miR-593-3p, hsa-miR-548d-5p, hsa-miR-6500-3p, hsa-miR-34b-3p, hsa-miR-875-3p, hsa-miR-516b-5p, hsa-miR-1827, hsa-miR-200b-3p, hsa-miR-2116-3p, hsa-miR-6832-3p, hsa-miR-30d-5p, hsa-miR-5193, hsa-miR-548s, hsa-miR-6890-3p, hsa-miR-6848-3p, hsa-miR-299-3p, hsa-miR-548a-5p, hsa-miR-548bb-5p, hsa-miR-6720-5p, hsa-miR-1224-5p, hsa-miR-143-5p, hsa-miR-1470, hsa-miR-29a-3p, hsa-miR-19b-1-5p, hsa-miR-6805-3p,
hsa-miR-373-3p, hsa-miR-23a-5p, hsa-miR-548ap-5p, hsa-miR-6858-3p, hsa-miR-100-3p, hsa-miR-548aq-5p, hsa-miR-7106-5p, hsa-miR-151a-3p, hsa-miR-3161, hsa-miR-1199-5p, hsa-miR-149-3p, hsa-miR-1234-3p, hsa-miR-512-3p, hsa-miR-6513-5p, hsa-miR-5693, hsa-miR-520d-3p, hsa-miR-660-3p, hsa-miR-4267, hsa-miR-588, hsa-miR-548o-5p, hsa-miR-30c-2-3p, hsa-miR-5699-3p, hsa-miR-4252, hsa-miR-6504-3p, hsa-miR-6799-5p,
hsa-miR-4530, hsa-miR-6131, hsa-miR-6885-3p, hsa-miR-1299, hsa-miR-6807-5p, hsa-miR-372-5p, hsa-miR-4524a-3p, hsa-miR-4435, hsa-miR-520g-3p, hsa-miR-302a-3p, hsa-miR-6806-5p, hsa-miR-7853-5p, hsa-miR-6749-3p, hsa-miR-504-5p, hsa-miR-106a-5p, hsa-miR-1-3p, hsa-miR-411-5p, hsa-miR-2276-5p, hsa-miR-5706, hsa-miR-383-3p, hsa-miR-4793-3p, hsa-miR-6818-3p, hsa-miR-520h, hsa-miR-6512-3p, hsa-miR-6785-5p,
hsa-miR-526b-3p, hsa-miR-19a-5p, hsa-miR-186-3p, hsa-miR-301a-3p, hsa-miR-4803, hsa-miR-7107-5p, hsa-miR-548ab, hsa-miR-3154, hsa-miR-375-3p, hsa-miR-4775, hsa-miR-766-3p, hsa-miR-4423-5p, hsa-miR-508-5p, hsa-miR-1233-5p, hsa-miR-215-3p, hsa-miR-302b-3p, hsa-miR-629-3p, hsa-miR-6773-3p, hsa-miR-4728-5p, hsa-miR-6732-3p, hsa-miR-137-3p, hsa-miR-2114-5p, hsa-miR-661, hsa-miR-150-5p, hsa-miR-7151-3p,
hsa-miR-1343-3p, hsa-miR-4428, hsa-miR-1260a, hsa-miR-1306-5p, hsa-miR-6780a-5p, hsa-miR-20a-5p, hsa-miR-93-5p, hsa-miR-185-3p, hsa-miR-485-5p, hsa-miR-5701, hsa-miR-126-5p, hsa-miR-6742-3p, hsa-miR-4438, hsa-miR-6793-3p, hsa-miR-6895-3p, hsa-miR-216a-3p, hsa-miR-4772-3p, hsa-miR-3664-5p, hsa-miR-590-3p, hsa-miR-613, hsa-miR-922, hsa-miR-532-3p, hsa-miR-548y, hsa-miR-302d-3p, hsa-miR-204-5p,
hsa-miR-152-3p, hsa-miR-4713-5p, hsa-miR-4287, hsa-miR-6852-5p, hsa-miR-17-5p, hsa-miR-4649-5p, hsa-miR-27a-3p, hsa-miR-30c-5p, hsa-miR-4646-3p, hsa-miR-3689b-3p, hsa-miR-642a-5p, hsa-miR-6823-5p, hsa-miR-302e, hsa-miR-198, hsa-miR-548ad-5p, hsa-miR-1304-3p, hsa-miR-7703, hsa-miR-3929, hsa-miR-4794, hsa-miR-548ak, hsa-miR-6516-5p, hsa-miR-155-5p, hsa-miR-93-3p, hsa-miR-320a-3p, hsa-miR-3150b-3p,
hsa-miR-548ar-5p, hsa-miR-106b-5p, hsa-miR-6778-5p, hsa-miR-222-3p, hsa-miR-3187-3p, hsa-miR-548n, hsa-miR-128-3p, hsa-miR-4733-5p, hsa-miR-4421, hsa-miR-6751-3p, hsa-miR-6818-5p, hsa-miR-619-5p, hsa-miR-4725-5p, hsa-miR-3614-5p, hsa-miR-520a-3p, hsa-miR-887-5p, hsa-miR-16-5p, hsa-miR-6883-5p, hsa-miR-4685-3p, hsa-miR-559, hsa-miR-5089-5p, hsa-miR-581, hsa-miR-544a, hsa-miR-371b-5p, hsa-miR-6791-5p,
hsa-miR-372-3p, hsa-miR-3122, hsa-miR-3192-5p, hsa-miR-664a-5p, hsa-miR-1206, hsa-miR-496, hsa-miR-4524b-3p, hsa-miR-30c-1-3p, hsa-miR-4769-5p, hsa-miR-513a-5p, hsa-miR-548ay-5p, hsa-miR-548i, hsa-miR-4654, hsa-miR-302c-3p, hsa-miR-6506-5p, hsa-miR-6759-3p, hsa-miR-3689a-3p, hsa-miR-607, hsa-miR-548am-5p, hsa-miR-4755-3p, hsa-miR-3681-3p, hsa-miR-4732-5p, hsa-miR-520e-3p, hsa-miR-124-3p, hsa-miR-4639-3p,
hsa-miR-3913-5p, hsa-miR-4478, hsa-miR-296-3p, hsa-miR-548w, hsa-miR-4284, hsa-miR-20b-5p, hsa-miR-657, hsa-miR-6843-3p, hsa-miR-6788-5p, hsa-miR-6501-5p, hsa-miR-5691, hsa-miR-3674, hsa-miR-580-5p, hsa-miR-548h-5p, hsa-miR-548b-5p, hsa-miR-6858-5p, hsa-miR-6128, hsa-let-7e-5p, hsa-miR-30b-5p, hsa-miR-4795-3p, hsa-miR-6783-3p, hsa-miR-211-5p, hsa-miR-656-3p, hsa-miR-4782-5p, hsa-miR-6794-3p,
hsa-miR-8055, hsa-miR-484, hsa-miR-373-5p, hsa-miR-450a-1-3p, hsa-miR-6779-5p, hsa-miR-4667-3p, hsa-miR-23b-5p, hsa-miR-4537, hsa-miR-5586-3p, hsa-miR-1224-3p, hsa-let-7b-5p, hsa-miR-193b-3p, hsa-miR-744-3p, hsa-miR-658, hsa-miR-2355-5p, hsa-miR-3149, hsa-miR-1972, hsa-miR-3689c, hsa-miR-1260b, hsa-miR-4784, hsa-miR-4689, hsa-miR-129-5p, hsa-miR-6776-5p, hsa-miR-24-3p, hsa-miR-6729-5p,
hsa-miR-3663-5p, hsa-miR-576-3p, hsa-miR-548au-5p, hsa-miR-3671
